# Natural killer cell, Liver

Organism: Mus musculus
Source: CellMarker 2.0
Tissue: Liver
Condition: normal

Marker genes (30):
- Borcs7 (BLOC-1 related complex subunit 7): experiment (PMID 34462601)
- Ccl5 (C-C motif chemokine ligand 5): experiment (PMID 34900395)
- Cma1 (chymase 1, mast cell): experiment (PMID 34462601)
- Cxcr6 (C-X-C motif chemokine receptor 6): experiment (PMID 26312867)
- Eomes (eomesodermin): experiment (PMID 34462601)
- Gzma (granzyme A): experiment (PMID 34462601, 34900395)
- Gzmb (granzyme B): experiment (PMID 34900395)
- H2az1 (H2A.Z variant histone 1): reported as H2afz; experiment (PMID 34462601)
- Il2rb (interleukin 2 receptor, beta chain): experiment (PMID 34900395)
- Irf8 (interferon regulatory factor 8): experiment (PMID 34462601)
- Itga1 (integrin alpha 1): experiment (PMID 26312867)
- Itga4 (integrin alpha 4): experiment (PMID 34462601)
- Klf2 (Kruppel-like transcription factor 2 (lung)): experiment (PMID 34462601)
- Klra4 (killer cell lectin-like receptor, subfamily A, member 4): experiment (PMID 34462601)
- Klra7 (killer cell lectin-like receptor, subfamily A, member 7): experiment (PMID 34462601)
- Klra8 (killer cell lectin-like receptor, subfamily A, member 8): experiment (PMID 34462601)
- Klra9 (killer cell lectin-like receptor subfamily A, member 9): experiment (PMID 34462601)
- Klrb1c (killer cell lectin-like receptor subfamily B member 1C): reported as NK1.1; experiment (PMID 20460885, 32342533, 34900395)
- Klre1 (killer cell lectin-like receptor family E member 1): experiment (PMID 35276271)
- Klrg1 (killer cell lectin-like receptor subfamily G, member 1): experiment (PMID 34462601)
- Klrk: experiment (PMID 35276271)
- Lgals1 (lectin, galactose binding, soluble 1): experiment (PMID 34462601)
- Ly6c2 (lymphocyte antigen 6 family memberC2): experiment (PMID 34462601)
- Nfkbia (nuclear factor of kappa light polypeptide gene enhancer in B cells inhibitor, alpha): experiment (PMID 34462601)
- Nkg7 (natural killer cell group 7 sequence): experiment (PMID 34900395, 35276271)
- Nr4a2 (nuclear receptor subfamily 4, group A, member 2): experiment (PMID 34462601)
- Prf1 (perforin 1 (pore forming protein)): experiment (PMID 34462601)
- Sell (selectin, lymphocyte): experiment (PMID 34462601)
- Xcl1 (chemokine (C motif) ligand 1): experiment (PMID 35276271)
- Zeb2 (zinc finger E-box binding homeobox 2): experiment (PMID 34462601)

Cell Ontology: CL:0000623
Papers: Natural killer T cells within the liver: conductors of the hepatic immune orchestra. Digestive diseases (Basel, Switzerland) 2010 (PMID 20460885) | Natural killer cell maturation markers in the human liver and expansion of an NKG2C+KIR+ population. Lancet (London, England) 2015 (PMID 26312867) | Growth Hormone Stops Excessive Inflammation After Partial Hepatectomy, Allowing Liver Regeneration and Survival Through Induction of H2-Bl/HLA-G. Hepatology (Baltimore, Md.) 2020 (PMID 32342533) | Effector differentiation downstream of lineage commitment in ILC1 is driven by Hobit across tissues. Nature immunology 2021 (PMID 34462601) | Dissecting the single-cell transcriptomeunderlying chronic liver injury. Molecular therapy. Nucleic acids 2021 (PMID 34900395) | Transcriptional switch of hepatocytes initiates macrophage recruitment and T-cell suppression in endotoxemia. Journal of hepatology 2022 (PMID 35276271)
